Relations of Homo sapiens RAD18 in MSigDB transcription factor motif sets, through Pathway Commons

RAD18 has its expression controlled by POU3F1.